GO term: RNA 3'-end processing
Species: Saccharomyces cerevisiae S288C
Database: Gene Ontology annotations
Description: Any process involved in forming the mature 3' end of an RNA molecule.
Identifier: GO:0031123
Synonyms: RNA 3' end processing
Parent terms: is a RNA processing
Child terms with annotated genes: mitochondrial RNA 3'-end processing (2); mRNA 3'-end processing (31); rRNA 3'-end processing (23); sno(s)RNA 3'-end processing (28); snRNA 3'-end processing (20); tRNA 3'-end processing (6); regulatory ncRNA 3'-end processing (2); co-transcriptional RNA 3'-end processing, cleavage and polyadenylation pathway (2)
Aspect: biological process
Evidence codes: IBA biological aspect of ancestor; IEA electronic annotation

Genes annotated directly (3):
- PAP2 (non-canonical poly(A) polymerase PAP2): involved in, IBA
- TRF5 (non-canonical poly(A) polymerase TRF5): involved in, IBA
- PAP1 (polynucleotide adenylyltransferase PAP1): involved in, IEA

Further genes annotated to more specific terms (67):
- TSR1 (small subunit rRNA maturation protein TSR1)
- RRP43 (exosome non-catalytic core subunit RRP43)
- RPS0A (40S ribosomal protein uS2 RPS0A)
- STO1 (Sto1p)
- NRD1 (Nrd1 complex RNA-binding subunit)
- MPP6 (Mpp6p)
- CTR9 (Ctr9p)
- TRZ1 (tRNase Z)
- CSL4 (exosome non-catalytic core subunit CSL4)
- PTI1 (cleavage polyadenylation factor subunit PTI1)
- PCF11 (Pcf11p)
- RRP6 (exosome nuclease subunit RRP6)
- RTT103 (Rtt103p)
- CCA1 (tRNA adenylyltransferase)
- FKH1 (forkhead family transcription factor FKH1)
- SNU13 (RNA binding protein SNU13)
- PET309 (Pet309p)
- PXR1 (telomerase inhibitor)
- NOP56 (snoRNP complex protein NOP56)
- SKI6 (exosome non-catalytic core subunit SKI6)
- NOP58 (RNA-processing protein NOP58)
- PAF1 (Paf1p)
- USB1 (phosphoric diester hydrolase)
- YSH1 (cleavage polyadenylation factor subunit YSH1)
- GSP1 (Ran GTPase GSP1)
- REX2 (Rex2p)
- CBF5 (pseudouridine synthase CBF5)
- LRP1 (Lrp1p)
- RPS0B (40S ribosomal protein uS2 RPS0B)
- RNT1 (ribonuclease III)
- CTK2 (Ctk2p)
- DIS3 (exosome catalytic subunit DIS3)
- CDC73 (Cdc73p)
- CLP1 (cleavage polyadenylation factor subunit CLP1)
- CBC2 (nuclear cap-binding protein subunit CBC2)
- PAB1 (polyadenylate-binding protein)
- RPS21A (40S ribosomal protein eS21 RPS21A)
- RTF1 (RNA polymerase-associated protein)
- SWD2 (WD-repeat containing protein SWD2)
- SAC3 (Sac3p)
- RPS21B (40S ribosomal protein eS21 RPS21B)
- RRP45 (exosome non-catalytic core subunit RRP45)
- REF2 (RNA-processing protein REF2)
- SEN1 (DNA/RNA helicase SEN1)
- SSU72 (RNA polymerase II subunit A C-terminal domain phosphatase)
- RRP4 (exosome non-catalytic core subunit RRP4)
- YTH1 (cleavage polyadenylation factor RNA-binding subunit YTH1)
- RNA14 (cleavage polyadenylation factor subunit RNA14)
- MTR3 (exosome non-catalytic core subunit MTR3)
- CTK3 (Ctk3p)
- NOP1 (rRNA methyltransferase NOP1)
- YMR265C (uncharacterized protein)
- RRP40 (exosome non-catalytic core subunit RRP40)
- SUV3 (ATP-dependent RNA helicase SUV3)
- RRP42 (exosome non-catalytic core subunit RRP42)
- HPR1 (Hpr1p)
- MTR4 (ATP-dependent RNA helicase MTR4)
- REX3 (RNA exonuclease)
- THO2 (Tho2p)
- PFS2 (cleavage polyadenylation factor subunit PFS2)
- SUB2 (ATP-dependent RNA helicase SUB2)
- THP1 (Thp1p)
- NAB3 (Nab3p)
- RNA15 (Rna15p)
- CTK1 (cyclin-dependent serine/threonine protein kinase CTK1)
- RNH70 (Rnh70p)
- RRP46 (exosome non-catalytic core subunit RRP46)
